# spinal cord motor neuron differentiation (GO:0021522)

Organism: Rattus norvegicus
Source: miEAA, GO Annotations indirect mature

microRNAs (1):
rno-miR-31a-5p
